regulation of cardiac muscle contraction
Danio rerio, ZFIN single-gene phenotypes, by affected structure or process

Any process that modulates the frequency, rate or extent of cardiac muscle contraction.

Identifier: GO:0055117
Parent terms: is a regulation of striated muscle contraction; is a regulation of heart contraction
Regulates: regulates cardiac muscle contraction
Child terms with annotated genes: regulation of cardiac muscle contraction by calcium ion signaling (5)
Aspect: biological process

Genes whose perturbation gives this phenotype (6):
- hnf1ba (HNF1 homeobox Ba): (disrupted) hnf1ba<s917/s917> ZDB-PUB-080519-1; (disrupted) hnf1ba<s917/s917>; s878Tg ZDB-PUB-080519-1
- gja3 (gap junction protein, alpha 3): (disrupted) gja3<s215/s215>; s878Tg ZDB-PUB-080519-1; (disrupted) gja3<s226/s226>; s878Tg ZDB-PUB-080519-1
- ddl: (disrupted) ddl<s563/s563>; s878Tg ZDB-PUB-080519-1; (disrupted) ddl<s275/s275>; s878Tg ZDB-PUB-080519-1
- foxn4 (forkhead box N4): (disrupted) foxn4<s644/s644>; s878Tg ZDB-PUB-080519-1
- kcnh6a (potassium voltage-gated channel subfamily H member 6a): (disrupted) kcnh6a<s213/s213>; s878Tg ZDB-PUB-080519-1; (disrupted) kcnh6a<s290/s290>; s878Tg ZDB-PUB-080519-1
- tnnt2a (troponin T type 2a (cardiac)): (disrupted) tnnt2a<b109/b109>; s878Tg ZDB-PUB-080519-1

Further genes annotated to more specific terms (4):
- plekha7a (pleckstrin homology domain containing A7a)
- pkd2 (polycystic kidney disease 2)
- desma (desmin a)
- bin1b (bridging integrator 1b)
